Organism: Homo sapiens
Source: Harmonizome dataset GO Biological Process Annotations
Set type: biological process
Association: gene-biological process associations from curated gene annotations
Measurement: association by literature curation

Genes (36):
ACVR1B, AURKA, C1QBP, CACNA1H, CIB1, CITED2, CTNNB1, DMRT1, DRD4, EDNRB, GLRA1, INHBA, INHBB, NR5A1, OXT, OXTR, P2RY1, PDE3A, PDE5A, PLAT, PLB1, PLCB1, RETN, RUNX1, SEMA3A,
SHH, SIRT2, SMURF2, SOX9, SRY, VIP, WT1, XBP1, ZFPM2, ZP3, ZP4

Set: positive regulation of reproductive process
Any process that activates or increases the frequency, rate or extent of reproductive process. (Gene Ontology, GO_2000243)
Link: http://amigo.geneontology.org/amigo/term/GO:2000243
